Organism: Escherichia coli K-12
Source: Gene Ontology annotations
Aspect: biological process
Evidence codes: IBA biological aspect of ancestor; IDA direct assay; IEA electronic annotation; IEP expression pattern; IMP mutant phenotype

Genes annotated directly (16):
- bipA (50S ribosomal subunit assembly factor BipA): acts upstream of or within, IMP PMID:11683274; IEP PMID:30305394 | involved in, IEA
- cspA: acts upstream of or within, IEP PMID:3553157
- cspB: acts upstream of or within, IDA PMID:8022261; IEP PMID:9140061
- cspG: acts upstream of or within, IEP PMID:10074075; IDA PMID:8631696
- cspI: acts upstream of or within, IDA PMID:10049393; IEP PMID:10049393
- deaD (ATP-dependent RNA helicase DeaD): involved in, IBA
- fabF (3-oxoacyl-): acts upstream of or within, IMP PMID:4562402
- IF-2: acts upstream of or within, IDA PMID:30916323; IMP PMID:30916323; IEP PMID:30916329
- infC (translation initiation factor IF-3): acts upstream of or within, IDA PMID:14730025
- lepA (30S ribosomal subunit biogenesis factor LepA): acts upstream of or within, IMP PMID:21300907
- lpxP (palmitoleoyl acyltransferase): acts upstream of or within, IEP PMID:10092655 | involved in, IEA
- raiA (ribosome-associated inhibitor A): acts upstream of or within, IEP PMID:11375931
- rbfA (30S ribosome binding factor): acts upstream of or within, IMP PMID:8898389
- rnr (RNase R): acts upstream of or within, IEP PMID:14622421
- ydfK: acts upstream of or within, IEP PMID:14527658
- ynaE (uncharacterized protein YnaE): acts upstream of or within, IEP PMID:14527658

Further genes annotated to more specific terms (4):
- ves (HutD family protein Ves)
- otsA (trehalose-6-phosphate synthase)
- hscA
- otsB (trehalose-6-phosphate phosphatase)

GO term: response to cold
Any process that results in a change in state or activity of a cell or an organism (in terms of movement, secretion, enzyme production, gene expression, etc.) as a result of a cold stimulus, a temperature stimulus below the optimal temperature for that organism.
Identifier: GO:0009409
Parent terms: is a response to stress; is a response to temperature stimulus
Child terms with annotated genes: cellular response to cold (5)
